Organism: Homo sapiens
Source: Gene Ontology annotations
Aspect: cellular component
Evidence codes: IBA biological aspect of ancestor; IDA direct assay; IEA electronic annotation; ISS sequence or structural similarity

Genes annotated directly (5):
- OVGP1 (oviductal glycoprotein 1): located in, IEA
- ZP2 (zona pellucida glycoprotein 2): is active in, IBA | located in, IDA PMID:29895852; IEA
- ZP3 (zona pellucida glycoprotein 3): is active in, IBA | located in, IDA PMID:29895852; IEA
- ZP4 (zona pellucida glycoprotein 4): is active in, IBA | located in, IDA PMID:29895852; ISS; IEA
- ZP1 (zona pellucida glycoprotein 1): is active in, IBA | located in, IDA PMID:29895852; IEA

GO term: egg coat
A specialized extracellular matrix that surrounds the plasma membrane of the ovum of animals. The egg coat provides structural support and can play an essential role in oogenesis, fertilization and early development.
Identifier: GO:0035805
Parent terms: is a specialized extracellular matrix
